# Hypercholesteremia_Hepatic Tissue_GSE3889

Organism: Homo sapiens
Source: Harmonizome dataset GEO Signatures of Differentially Expressed Genes for Diseases
Set type: disease perturbation
Association: gene-disease associations by differential expression of gene following disease perturbation
Measurement: gene expression by microarray

Increased expression (300):
EIF5A, RPS24, RPS6KA4, YWHAB, RPS29, RPL26, RPS17, MARK2, GAPDH, ALB, LACC1, RPL4, RPL3, PRKCD, RPL38, TF, RPL10A, RPL28, PSMD8, RAB31, ATP6V0C, MYL12B, RPS15A, RPL21, GLRX5,
TUBB4B, PRDX3, TPD52, PLEKHM2, MELK, RPL37A, EIF4G3, GSS, FTH1, MS4A7, TAX1BP3, RHOG, EIF4E2, MED13, IQGAP1, RPS5, CSTB, SYS1, ASRGL1, PRELID1, LYSMD2, PGK1, RPL13, TUBB6, RPS10,
WSB2, GLIPR1, VAT1, PRKCI, CTSD, RPL17, LAMC1, NUP62, CXADR, CMPK1, GRK3, PPIA, EXOC1, EIF2B2, UBE2M, RPS15, TGFBR2, SRSF11, DDR1, SGSH, NCAPH2, SLC43A2, UBC, RPS14, PPT2,
IGF2R, MTF1, ANXA2, EIF6, RPL19, PBX3, TKT, RPS11, MAPK6, MDH2, RPS13, RNH1, CDC42EP5, CAPG, PLP2, KLHDC10, GLA, EEF1D, CDK2AP1, SDCBP, CIAPIN1, RPS28, ANXA5, KCTD14, SCCPDH,
NLGN2, TMPO, RPS8, TRIP13, RPS7, RPS2, ARF1, TFRC, RPS23, RPL18A, KIF3B, S1PR2, DOK2, RRAGD, KCTD3, SLC6A8, HGSNAT, SLC4A11, LNPEP, ITGAX, LPIN3, RPS3, PPP1R14B, CHEK1, GSTP1,
ANO6, VANGL1, RPL18, KIF20B, RPS26, RPL7A, RNF128, PYCR2, CLMP, PIK3R5, TJP2, CELF2, RPL6, MYO5A, RAC1, AUNIP, CLASP1, OTULINL, MAP4K4, KIAA0513, TMOD3, WDFY3, RPS18, RPL35A, PLEC,
C3orf70, RPS25, SGO1, DERL3, SORL1, SMC2, AKR1A1, APP, EEF1G, RPLP0, RPS27A, PPP2R1A, TRAPPC3, PKIB, CTSA, PDE7A, CD93, ITGB1, RPS12, SLC1A4, RAPGEF6, ARHGAP39, ITGAV, PGAM1, KLF6,
CORO1C, FAM124A, NME2, CTNNA1, MAEA, ATP5MC2, SLC38A1, HS2ST1, C1QBP, FRMD4B, SLC8A1, YBX1, PCM1, SLC6A6, SETX, NUP93, ANKRD10, JUND, ACTB, SPC25, LRRTM4, TUBB2A, PITPNM1, NRIP1, ITIH5,
SELPLG, NKTR, CTPS2, ERMP1, RPL8, ENAH, RPL35, MEF2D, KIF23, RRM1, VDAC2, MED14, LAMP1, SAMSN1, GPR85, TREM2, SLC7A1, HEXA, CSF2RA, HAUS7, CDC25A, CNTN6, FUCA2, RENBP, RAB3D,
IPO5, GPX4, CD200R1L, TAGLN2, FKBP1A, CENPT, HINT1, PHC2, ATP5IF1, PSMD11, WDFY2, PDLIM7, PPL, ARPC2, REEP3, SAE1, PRKCB, KRT8, FKBP11, HIP1, RCSD1, FRRS1, RLIM, PLOD3, SHKBP1,
FEN1, RPSA, USP20, FAM133B, SSR4, ASPM, ARHGEF2, SMAP1, FAU, VPS35L, ATP6V1B2, TMA7, TUBB, BAZ2A, ANKRD17, GSTM5, PSAT1, RIOK1, BAK1, PIGM, SMARCC1, ZBTB49, MARK4, CLEC4D, PPIP5K1,
SLPI, UGT2B7, PARVB, SPECC1, CLTA, IMPACT, RPL37, NT5C2, RAB11B, NANS, RPL30, SAMM50, EDNRA, STOM, UBE2S, FOXP4, SEMA6D, F13A1, VASP, CBR3, STRN, EHD2, BRD8, KAT14, PPP1R13B

Decreased expression (300):
SYNE2, NAT8B, UGT3A1, ACBD4, PDCD4, TMEM205, ETFA, SEPSECS, NPR2, MCCC2, SOD2, ACSM1, SLC9A9, SCRN2, COG4, PTPRF, ALDH6A1, UGT1A6, GCDH, C8G, CLMN, TMIE, MCEE, PTN, FBXO3,
UQCRFS1, PHYH, MCCC1, ECHS1, NDUFB11, DMAC2, DDRGK1, TSC1, IGSF10, GAA, DEPTOR, GPX1, TEX264, FBXL20, BCL9L, SPP2, SDHC, SSBP1, OAZ1, ALDH7A1, DCPS, PM20D1, ASPDH, GABARAPL1, SUCLG2,
IDH3B, FXYD1, SDHA, FECH, KYNU, AAGAB, TMPRSS6, RAB23, F5, PLG, ZNF358, FBXW4, ATRN, UBE2H, METTL26, RHBDD3, LAP3, LMO7, MPDZ, GPN3, ECI1, NDUFS1, KLRB1, FGGY, LRRC61,
ACAD11, CARS2, NADK, CISD1, BCAS3, NR3C1, CFHR1, GLO1, ZNF14, NDUFA9, BCL2L12, HECTD3, NIT2, CIMAP1A, PTGR2, FRG1, PDK2, NBR1, NDUFAB1, SLC31A1, SLCO2B1, RETREG2, MCC, ACAD8, RIDA,
B3GALT2, PDZK1, PCCB, NDUFB5, MRPL14, GALT, GSTA3, FAM149A, ATG9A, MYCT1, HAAO, F2, SLC17A2, LMAN2, ACAA1, CYP4V2, NDUFS7, EPPIN-WFDC6, SMARCA2, ZKSCAN1, PHF2, SUCLA2, NIT1, FAM234B, PRODH2,
OXSM, TRAP1, CREBL2, CYP27A1, CASP6, PFKM, SURF1, CHCHD7, MRPL39, MACROD1, ZHX1, MAP3K10, NECTIN3, PROC, ABCB6, PITPNB, CHDH, RETSAT, ZC3H11D, ARHGEF18, D2HGDH, CNOT2, HPN, NDUFA7, AGT,
MMUT, GNPAT, SLC25A11, TST, CNPY2, SYNJ2BP, ADH1C, SLC38A3, ITGB3BP, HAGH, RETREG3, GSTK1, H2BC10, APOA2, CCDC102A, F13B, FOXK1, HSD17B8, STRADB, SQOR, TARS3, NUDT7, ABHD14A, SARDH, NDUFB2,
FMC1, LIMA1, KALRN, NAA35, GHR, HEBP1, TLE5, VKORC1, CDC14B, HGFAC, HMGCS2, MAP3K4, RNF114, TOM1L2, SERPINC1, HCFC1R1, C22orf15, NCALD, ARHGAP31, ATP5MF, C3, GID4, FYCO1, DLG1, SUCLG1,
ECH1, MAT1A, ROR1, IL1RAP, COASY, GCGR, AGMAT, AK3, GCH1, ULK2, MET, SLC60A2, EPB41L4B, IRF2BPL, EMC2, FCGRT, NDUFB10, NDST1, R3HDM2, ATP5PF, UPB1, ASPG, GCAT, ABCB10, PRKACB,
C14orf93, NDFIP1, GRAMD2B, LACTB, NDUFAF8, PRICKLE1, KLF1, OTC, CFI, CPSF4L, PCYT2, S100A13, UQCRB, IFT172, GFM2, DPM1, ZCCHC24, C2orf69, BTRC, TCEA3, FAAH, PCMTD1, HTR1F, MASP2, PPP2R5A,
SLC12A7, DCXR, YPEL3, CCS, NDUFA6, SNCAIP, IGFBP4, STK38, DHRS4, DHRS7, MIGA2, ENTPD8, MIA2, PEX1, FBP1, CYP4F3, RNF5, CYP4F8, SELENBP1, USP8, CYB5B, DGCR2, ACSM3, GTPBP8, PSMG1,
CDC26, GTF2I, NARS2, IL16, HSD11B2, RDH16, PYGL, SPZ1, INSR, NMRK1, PEX11B, LAMP2, GZMH, MDK, AUH, MYLK, SLC35E2B, NR1H4, RABGGTA, PNPO, PHYHD1, STARD5, MPC2, HIBCH, PDXDC1

Study: GSE3889
Link: http://www.ncbi.nlm.nih.gov/geo/query/acc.cgi?acc=GSE3889
